Relations of Homo sapiens PRKDC in curated interaction databases, through Pathway Commons (part 2 of 2)

PRKDC interacts with MATR3 (BioGRID) [PMID 35831314]; MAU2 (BioGRID) [PMID 31010829]; MAX (BIND/BioGRID) [PMID 12808131, 35831314]; MBD6 (BioGRID) [PMID 36180891]; MBP (BioGRID) [PMID 15147269]; MCM2 (IntAct/BioGRID) [PMID 20808282, 25963833]; MCM3 (IntAct) [PMID 20808282]; MCM4 (IntAct) [PMID 20808282]; MCM5 (IntAct) [PMID 20808282]; MCM6 (IntAct) [PMID 20808282]; MCM7 (IntAct) [PMID 20808282]; MDC1 (BioGRID/HPRD) [PMID 15377652, 35831314]; MDH1 (HPRD) [PMID 16263121]; MECOM (BioGRID) [PMID 23858473, 30462309]; MED12 (IntAct) [PMID 19047373]; MED13 (IntAct) [PMID 19047373]; MED14 (IntAct) [PMID 19047373]; MED24 (IntAct) [PMID 19047373]; MERTK (IntAct/BioGRID) [PMID 35384245]; METTL1 (BioGRID) [PMID 22863883]; METTL14 (IntAct/BioGRID) [PMID 29507755, 36597993]; METTL3 (IntAct/BioGRID) [PMID 29507755]; MEX3C (BioGRID) [PMID 26471122]; MGARP (BioGRID) [PMID 33961781]; MGMT (BioGRID) [PMID 16226712].
PRKDC interacts with MKI67 (HPRD) [PMID 15848144]; MKNK1 (IntAct/BioGRID) [PMID 20936779]; MLH1 (BioGRID) [PMID 17148452]; MLNR (BioGRID) [PMID 33961781]; MMGT1 (BioGRID) [PMID 27342126]; MN1 (BioGRID) [PMID 31839203]; MOB3C (BioGRID) [PMID 37536630]; MORF4L1 (IntAct) [PMID 20808282, 24463511]; MORF4L2 (IntAct) [PMID 20808282, 24463511]; MRE11 (IntAct/BioGRID) [PMID 10608806, 20808282]; MRGBP (IntAct) [PMID 24463511]; MS4A4A (IntAct/BioGRID) [PMID 30833792]; MSH6 (BioGRID) [PMID 21075794]; MSL3 (BioGRID) [PMID 20479123]; MST1R (IntAct/BioGRID) [PMID 35384245]; MTA2 (BioGRID) [PMID 35831314]; MTF1 (BioGRID) [PMID 28416769]; MTHFD1 (HPRD) [PMID 16263121]; MTNR1B (IntAct/BioGRID) [PMID 26514267]; MTOR (IntAct) [PMID 24365180]; MYC (BIND/IntAct/BioGRID) [PMID 12808131, 17314511, 29467282, 35013218, 36424410]; MYCN (BioGRID) [PMID 35013218]; MYG1 (HPRD) [PMID 16263121]; MYH9 (HPRD) [PMID 16263121]; MYLK (IntAct/BioGRID) [PMID 32707033].
PRKDC interacts with NAA15 (BioGRID) [PMID 35831314]; NAA40 (BioGRID) [PMID 33916271]; NANS (HPRD) [PMID 16263121]; NAP1L1 (IntAct) [PMID 24463511, 24502978]; NASP (DIP) [PMID 20080577]; NBN (BIND/BioGRID/HPRD) [PMID 15758953]; NCBP1 (IntAct) [PMID 32960270]; NCBP3 (IntAct) [PMID 32960270]; NCF1 (BioGRID) [PMID 9914162]; NCF2 (BioGRID) [PMID 9914162]; NCF4 (BioGRID) [PMID 9914162]; NCL (HPRD) [PMID 15848144]; NCOA6 (BioGRID/HPRD) [PMID 10823961, 12519782]; NEIL3 (BioGRID) [PMID 35031058]; NEK4 (IntAct/BioGRID) [PMID 25798074]; NFATC2 (BioGRID) [PMID 27637333]; NFKB1 (IntAct) [PMID 25609649]; NFKB2 (IntAct) [PMID 14743216]; NFKBIE (IntAct) [PMID 14743216]; NFX1 (BioGRID) [PMID 31059266]; NFYA (BioGRID) [PMID 35831314]; NFYB (BioGRID) [PMID 35831314]; NFYC (BioGRID) [PMID 35831314]; NHEJ1 (IntAct/BioGRID) [PMID 18644470, 30017584, 31548606]; NINL (BioGRID) [PMID 26485645].
PRKDC interacts with NIPSNAP2 (IntAct/BioGRID) [PMID 20562859]; NKX2-1 (BioGRID) [PMID 28192407]; NOLC1 (IntAct/HPRD) [PMID 15848144, 24502978]; NONO (HPRD) [PMID 15848144]; NOP2 (HPRD) [PMID 15848144]; NOS2 (BioGRID) [PMID 23438482]; NOTCH1 (IntAct/BioGRID) [PMID 23022380]; NPM1 (DIP/BioGRID/HPRD) [PMID 15848144, 20080577, 35831314]; NPY2R (BioGRID) [PMID 33961781]; NR1H4 (IntAct/BioGRID) [PMID 19833092]; NR2C2 (BioGRID) [PMID 30463901]; NR3C1 (BioGRID/HPRD) [PMID 9038175]; NR5A1 (IntAct) [PMID 24635384]; NRBP2 (IntAct/BioGRID) [PMID 32707033]; NRXN1 (IntAct/BioGRID) [PMID 30021884]; NSUN2 (BioGRID) [PMID 35831314]; NTRK1 (IntAct/BioGRID) [PMID 25921289, 35384245]; NTRK3 (IntAct/BioGRID) [PMID 35384245]; NUCB1 (BioGRID) [PMID 22863883]; NUCKS1 (BioGRID) [PMID 35271311]; NUDCD2 (BioGRID) [PMID 32665550]; NUDT5 (BioGRID) [PMID 35831314]; NUMA1 (HPRD) [PMID 16263121]; NUP107 (BioGRID) [PMID 24927568]; NUP205 (IntAct/DIP) [PMID 24502978, 25210169].
PRKDC interacts with NUP35 (BioGRID) [PMID 24927568]; NUP85 (BioGRID) [PMID 24927568]; NUPR1 (BioGRID) [PMID 32780723]; OBSL1 (BioGRID) [PMID 24711643]; OPALIN (BioGRID) [PMID 33961781]; ORC2 (IntAct) [PMID 20808282]; P2RY10 (BioGRID) [PMID 33961781]; P2RY6 (IntAct/BioGRID) [PMID 30833792]; PAGE4 (BioGRID) [PMID 32698014]; PAN2 (BioGRID) [PMID 23398456]; PARP1 (IntAct/DIP/BioGRID/HPRD) [PMID 9398855, 12519782, 15640154, 15848144, 16794079, 17308091 and 7 more]; PAXX (IntAct/BioGRID) [PMID 30017584, 31548606]; PBXIP1 (BioGRID) [PMID 33961781]; PCBP1 (BioGRID) [PMID 35102251]; PCNA (BIND/BioGRID/HPRD) [PMID 12171929]; PDGFRB (IntAct/BioGRID) [PMID 35384245]; PDS5A (BioGRID) [PMID 31010829]; PDX1 (BioGRID) [PMID 16166097]; PELI1 (BioGRID) [PMID 30987826]; PGK1 (HPRD) [PMID 16263121]; PGR (BioGRID) [PMID 10750018]; PHB1 (BioGRID) [PMID 27025967]; PHGDH (BioGRID) [PMID 22939629]; PHKG2 (IntAct/BioGRID) [PMID 23455922]; PHLPP1 (BioGRID) [PMID 33397691].
PRKDC interacts with PIAS1 (HPRD) [PMID 15848144]; PIDD1 (BioGRID) [PMID 21415862, 29309644]; PIH1D1 (BioGRID) [PMID 28515276]; PINK1 (BioGRID) [PMID 21151955, 31300519]; PKM (HPRD) [PMID 16263121]; PKMYT1 (IntAct/BioGRID) [PMID 32707033]; PLEKHA4 (BioGRID) [PMID 31091453]; PLK1 (IntAct/BioGRID) [PMID 26291670, 32707033]; PLRG1 (BioGRID) [PMID 35831314]; PMS2 (BioGRID) [PMID 17148452]; PNKP (BioGRID) [PMID 15385968]; POLD1 (BioGRID) [PMID 27684187]; POLR2A (HPRD) [PMID 15640154]; POLR2H (BioGRID) [PMID 35831314]; POMK (IntAct/BioGRID) [PMID 32707033]; POT1 (IntAct/BioGRID) [PMID 26496610]; POU2F1 (BioGRID) [PMID 14612514, 17213819]; POU5F1 (BioGRID) [PMID 26687479]; PPA1 (HPRD) [PMID 19303849]; PPEF1 (IntAct/BioGRID) [PMID 28330616]; PPIC (BioGRID) [PMID 33961781]; PPP1CA (BioGRID) [PMID 35831314]; PPP1R13L (DIP) [PMID 25210169]; PPP2CA (BioGRID) [PMID 20065038]; PPP6C (IntAct/BioGRID) [PMID 20065038, 24255178, 27684187, 28330616].
PRKDC interacts with PPP6R1 (BioGRID) [PMID 20065038]; PPP6R2 (IntAct/BioGRID) [PMID 20065038, 28514442, 33961781]; PPP6R3 (BioGRID) [PMID 20065038]; PPT1 (BioGRID) [PMID 26217791]; PRC1 (BioGRID) [PMID 31586073]; PRDM14 (DIP) [PMID 27281218]; PRDX1 (BioGRID) [PMID 22863883]; PREX1 (IntAct) [PMID 26175416]; PRKAA2 (IntAct/BioGRID) [PMID 31983282, 32707033]; PRKAB2 (IntAct/BioGRID) [PMID 20562859]; PRKACB (BioGRID) [PMID 34244791]; PRKACG (IntAct/BioGRID) [PMID 32707033]; PRKAG1 (BioGRID) [PMID 31983282]; PRKCD (IntAct/HPRD) [PMID 9774685, 16611985]; PRKN (BioGRID) [PMID 32929329, 35256949, 35509820]; PRMT1 (BioGRID) [PMID 34728620]; PRPF19 (BioGRID) [PMID 35831314]; PRPF8 (BioGRID/HPRD) [PMID 15848144, 22939629, 28515276]; PSAT1 (HPRD) [PMID 16263121]; PSKH2 (IntAct/BioGRID) [PMID 32707033]; PSMB5 (HPRD) [PMID 16263121]; PTEN (BioGRID) [PMID 31685992]; PTER (BioGRID) [PMID 22939629]; PTGES3 (BioGRID) [PMID 35271311]; PTH2R (BioGRID) [PMID 33961781].
PRKDC interacts with PTPN12 (IntAct/BioGRID) [PMID 31980649]; PTPRU (BioGRID) [PMID 28675297]; PUF60 (BioGRID) [PMID 35831314]; PWP2 (IntAct) [PMID 24502978]; PWWP2B (IntAct/BioGRID) [PMID 30021884]; RAB1A (IntAct) [PMID 24502978]; RAB5A (IntAct/BioGRID) [PMID 31980649]; RAD17 (BioGRID) [PMID 10608806]; RAD18 (BioGRID) [PMID 27377895]; RAD21 (BioGRID) [PMID 22145905, 22939629]; RAD50 (IntAct) [PMID 20808282]; RALY (IntAct) [PMID 24502978]; RALYL (IntAct) [PMID 24502978]; RANBP2 (BioGRID) [PMID 22939629]; RARA (IntAct/BioGRID) [PMID 25303530, 35831314]; RASSF1 (BioGRID) [PMID 10608806]; RBBP4 (DIP) [PMID 20080577]; RBBP7 (DIP) [PMID 20080577]; RBBP8 (BioGRID) [PMID 10608806, 31636387]; RBM14 (BioGRID) [PMID 35831314]; RBM25 (BioGRID) [PMID 22939629]; RBM39 (BioGRID) [PMID 28302793]; RBMX (BioGRID) [PMID 35831314]; RBX1 (BioGRID) [PMID 30349055]; RECQL4 (BioGRID) [PMID 29229926].
PRKDC interacts with RECQL5 (BioGRID) [PMID 19270065]; RELA (IntAct/BioGRID) [PMID 14743216, 25331947, 35831314]; RELB (IntAct) [PMID 14743216]; RFC2 (BioGRID) [PMID 22863883]; RHOA (IntAct/BioGRID) [PMID 31980649]; RHOF (BioGRID) [PMID 31871319]; RIC1 (IntAct) [PMID 24502978]; RIOK1 (BioGRID) [PMID 21081503]; RIPK3 (IntAct) [PMID 14743216]; RIPK4 (IntAct/BioGRID) [PMID 26972000]; RMND5A (BioGRID) [PMID 29911972]; RNF113A (BioGRID) [PMID 35819319]; RNF123 (BioGRID) [PMID 29676528]; RNF144A (BioGRID) [PMID 24979766, 28450160, 30171075]; RNF146 (IntAct) [PMID 21799911]; RNF2 (DIP) [PMID 27281218]; RNF20 (BioGRID) [PMID 35831314]; RNF4 (BioGRID) [PMID 29180619, 32521226]; RNF8 (IntAct/BioGRID) [PMID 30021884]; ROCK1 (BioGRID) [PMID 35831314]; ROCK2 (IntAct) [PMID 26175416]; ROS1 (IntAct/BioGRID) [PMID 35384245]; RPA1 (DIP/BioGRID/HPRD) [PMID 10064605, 12641457, 21504906, 24332808]; RPA2 (BIND/DIP/BioGRID/HPRD) [PMID 8760901, 8943020, 9295339, 10064605, 10713094, 11000264 and 3 more]; RPA3 (BioGRID) [PMID 24332808].
PRKDC interacts with RPL5 (HPRD) [PMID 16263121]; RPL7 (HPRD) [PMID 16263121]; RPLP0 (HPRD) [PMID 16263121]; RPN1 (DIP) [PMID 25210169]; RPS11 (BioGRID) [PMID 22939629]; RPS3A (HPRD) [PMID 16263121]; RPS4X (HPRD) [PMID 16263121]; RPS6 (HPRD) [PMID 16263121]; RPS6KA5 (IntAct/BioGRID) [PMID 32707033]; RPS6KL1 (IntAct/BioGRID) [PMID 32707033]; RPSA (HPRD) [PMID 16263121]; RRP1B (IntAct) [PMID 20926688]; RTCB (BioGRID) [PMID 22863883]; RTRAF (BioGRID) [PMID 22863883]; RUFY1 (BioGRID) [PMID 36282215]; RUVBL1 (IntAct/DIP/BioGRID) [PMID 20080577, 20371770, 20808282, 24463511]; RUVBL2 (IntAct/DIP/BioGRID) [PMID 20080577, 20808282, 24463511, 25875766, 35271311]; RYBP (IntAct) [PMID 34316702]; RYK (BioGRID) [PMID 21875946]; SAP25 (BioGRID) [PMID 16449650]; SAR1A (BioGRID) [PMID 35844135]; SAR1B (BioGRID) [PMID 35844135]; SBDS (BioGRID) [PMID 19602484]; SCARNA22 (BioGRID) [PMID 22751105]; SEC61B (BioGRID) [PMID 35271311].
PRKDC interacts with SERF2 (HPRD) [PMID 16263121]; SETD1A (BioGRID) [PMID 31076518]; SF3B1 (BioGRID/HPRD) [PMID 15848144, 35831314]; SF3B2 (BioGRID) [PMID 35831314]; SF3B3 (HPRD) [PMID 15848144]; SF3B4 (BioGRID) [PMID 35831314]; SF3B6 (BioGRID) [PMID 22939629]; SFPQ (BioGRID/HPRD) [PMID 15848144, 30725116]; SGO1 (HPRD) [PMID 16541024]; SHC1 (BioGRID) [PMID 19380743]; SINHCAF (BioGRID) [PMID 22865885]; SIRT6 (BioGRID) [PMID 20157594, 24169447]; SIRT7 (BioGRID) [PMID 22586326]; SKI (BioGRID) [PMID 25670202]; SLC15A1 (BioGRID) [PMID 33961781]; SLC15A3 (IntAct/BioGRID) [PMID 30833792]; SLC16A11 (IntAct) [PMID 28666119]; SLC22A15 (BioGRID) [PMID 33961781]; SLC25A1 (BioGRID) [PMID 27684187]; SLC25A5 (IntAct) [PMID 24502978]; SMAD2 (BioGRID) [PMID 35831314]; SMAD3 (BioGRID) [PMID 35831314]; SMARCA5 (BioGRID) [PMID 22939629]; SMARCAD1 (BioGRID) [PMID 21549307]; SMC1A (BioGRID) [PMID 31010829].
PRKDC interacts with SMC3 (BioGRID) [PMID 31010829]; SMIM22 (IntAct) [PMID 29765154]; SNAI1 (BioGRID) [PMID 29331416]; SNF8 (BioGRID) [PMID 35831314]; SNIP1 (BioGRID) [PMID 30404004]; SNRNP200 (HPRD) [PMID 15848144]; SNRPA (BioGRID) [PMID 22863883, 35831314]; SNRPA1 (BioGRID/HPRD) [PMID 15848144, 35831314]; SNRPD1 (BioGRID) [PMID 35831314]; SNRPD2 (BioGRID) [PMID 35831314]; SNRPD3 (BioGRID) [PMID 35831314]; SNW1 (IntAct/BioGRID) [PMID 20467437]; SOCS1 (IntAct/BioGRID) [PMID 31980649]; SP1 (BioGRID/HPRD) [PMID 8422676]; SPDL1 (BioGRID) [PMID 30258100]; SPI1 (IntAct) [PMID 21575865]; SPRTN (BioGRID) [PMID 33567341]; SPTAN1 (HPRD) [PMID 16263121]; SRCAP (IntAct) [PMID 24463511]; SRF (IntAct/BioGRID/HPRD) [PMID 8407951, 35016035]; SRP14 (BioGRID) [PMID 22939629]; SRP54 (BioGRID) [PMID 22939629]; SRRM1 (BioGRID) [PMID 35831314]; SRSF1 (DIP/BioGRID/HPRD) [PMID 15848144, 25210169, 35831314]; SRSF10 (BioGRID) [PMID 22939629, 34316707].
PRKDC interacts with SRSF2 (BioGRID) [PMID 35831314]; SSRP1 (IntAct/BioGRID) [PMID 24463511, 35271311]; STAG2 (BioGRID) [PMID 31010829]; STAT3 (DIP) [PMID 27281218]; STAU1 (BioGRID) [PMID 23125841]; STIP1 (BioGRID) [PMID 33239621]; STK32C (IntAct/BioGRID) [PMID 32707033]; STK38 (IntAct/BioGRID) [PMID 32707033]; STYK1 (IntAct/BioGRID) [PMID 32707033]; SUB1 (BioGRID) [PMID 35831314]; SUMO2 (BioGRID) [PMID 19394292, 32786267]; SUPT16H (IntAct/BioGRID) [PMID 24463511, 35271311]; SYNCRIP (IntAct) [PMID 20808282]; SYNE1 (BioGRID) [PMID 30021884]; SYNE2 (IntAct/BioGRID) [PMID 30021884]; SYNJ2 (IntAct/BioGRID) [PMID 30021884]; TACR3 (BioGRID) [PMID 33961781]; TAF1 (BIND) [PMID 12808131]; TBC1D28 (IntAct/BioGRID) [PMID 30021884]; TCF7L2 (IntAct/BioGRID) [PMID 30833792]; TCOF1 (HPRD) [PMID 15848144]; TCP1 (IntAct/HPRD) [PMID 16263121, 19047373]; TEK (IntAct/BioGRID) [PMID 35384245]; TELO2 (IntAct/BioGRID) [PMID 18160036, 20427287, 20801936]; TERF1 (BioGRID) [PMID 18160036].
PRKDC interacts with TES (BioGRID) [PMID 28378594]; TFCP2 (BioGRID) [PMID 31501420]; TGFB1 (BioGRID) [PMID 27684187]; THOC6 (BioGRID) [PMID 22939629]; THRA (BioGRID) [PMID 17242407]; THRB (BioGRID) [PMID 17242407]; THUMPD3 (BioGRID) [PMID 35831314]; THYN1 (BioGRID) [PMID 22939629]; TIAM2 (IntAct/BioGRID) [PMID 30021884]; TIFAB (IntAct) [PMID 32101751]; TINF2 (IntAct/BioGRID) [PMID 26496610]; TIPARP (BioGRID) [PMID 35439318]; TMEM41B (BioGRID) [PMID 30352685]; TMPO (BioGRID) [PMID 28902428]; TMPRSS11B (BioGRID) [PMID 34709727]; TMPRSS2 (BioGRID) [PMID 34709727]; TNFAIP8L1 (BioGRID) [PMID 35152003]; TNFRSF1A (IntAct) [PMID 14743216]; TNFRSF1B (IntAct) [PMID 14743216]; TNFSF13B (IntAct/BioGRID) [PMID 30833792]; TOLLIP (BioGRID) [PMID 33545068]; TOP1 (IntAct/BioGRID/HPRD) [PMID 12519782, 15640154, 15848144, 28415827, 35271311, 35831314]; TOP2A (IntAct/BioGRID/HPRD) [PMID 15848144, 20085707, 35271311, 35831314]; TOP2B (HPRD) [PMID 19303849]; TOP3B (BioGRID) [PMID 34709727, 35748872].
PRKDC interacts with TP53 (BioGRID/HPRD) [PMID 8940078, 9363941, 9679063, 9744860, 10470151, 10601022 and 6 more]; TPM3 (HPRD) [PMID 16263121]; TPR (BioGRID) [PMID 22939629]; TPT1 (BioGRID) [PMID 28846114, 35831314]; TPTE (IntAct/BioGRID) [PMID 28330616]; TRA2B (BioGRID) [PMID 22939629]; TRADD (IntAct) [PMID 14743216]; TREX1 (HPRD) [PMID 15758953]; TRIM25 (BioGRID) [PMID 29117863]; TRIM28 (BioGRID) [PMID 29955894, 35031618]; TRIM29 (BioGRID) [PMID 26095369]; TRIM33 (BioGRID) [PMID 36261009]; TRIM37 (BioGRID) [PMID 33194618]; TRIM67 (BioGRID) [PMID 36215168]; TRRAP (IntAct) [PMID 24463511]; TTC3 (IntAct) [PMID 35914814]; TTI1 (IntAct/BioGRID) [PMID 20371770, 20427287, 20810650]; TTI2 (IntAct/BioGRID) [PMID 20801936]; TYRO3 (IntAct/BioGRID) [PMID 35384245]; U2AF2 (BioGRID) [PMID 22939629]; UBA1 (HPRD) [PMID 16263121]; UBA6 (BioGRID) [PMID 35831314]; UBAC2 (IntAct/BioGRID) [PMID 22119785]; UBE2I (BioGRID) [PMID 19596686]; UBE2O (BioGRID) [PMID 36273042].
PRKDC interacts with UBQLN2 (BioGRID) [PMID 30442662]; UBR5 (BioGRID) [PMID 31365120, 32867711]; UBXN6 (BioGRID) [PMID 22337587]; UCHL3 (BioGRID) [PMID 30559450]; UFL1 (BioGRID) [PMID 32807901]; UGT2B17 (IntAct) [PMID 26175416]; UHRF2 (BioGRID) [PMID 34111398]; UNC45A (BioGRID) [PMID 35831314]; UNC93B1 (IntAct/BioGRID) [PMID 30833792]; UPF1 (BioGRID) [PMID 35831314]; USF1 (IntAct/BioGRID/HPRD) [PMID 19303849]; USP14 (BioGRID) [PMID 30425250]; USP18 (BioGRID) [PMID 29285303]; USP22 (BioGRID) [PMID 35449157]; USP5 (BioGRID) [PMID 35831314]; VASN (BioGRID) [PMID 33961781]; VCAM1 (IntAct/BioGRID) [PMID 19738201, 22623428, 33961781]; VIM (BioGRID) [PMID 35831314]; VIRMA (BioGRID) [PMID 29507755]; VPS72 (IntAct) [PMID 24463511]; VRK1 (BioGRID) [PMID 28927264]; WDR5 (BioGRID) [PMID 33022573]; WDR76 (BioGRID) [PMID 27248496, 31353912]; WRN (BioGRID/HPRD) [PMID 10608806, 11889123]; WWP1 (BioGRID) [PMID 29635000].
PRKDC interacts with WWP2 (BioGRID) [PMID 31048545]; XPA (IntAct/DIP/BioGRID/HPRD) [PMID 16540648, 20304803]; XPO1 (HPRD) [PMID 16263121]; XRCC1 (BioGRID) [PMID 18678286, 34111398]; XRCC4 (BioGRID/HPRD) [PMID 9259561, 9430729, 15194694, 15520013, 22939629, 35831314]; XRCC5 (BIND/IntAct/DIP/BioGRID/HPRD) [PMID 9312071, 10207052, 10446239, 10750018, 11739746, 12393188 and 29 more]; XRCC6 (IntAct/DIP/BioGRID/HPRD) [PMID 8422676, 10064605, 10750018, 11279128, 12519782, 15520013 and 21 more]; YAP1 (BioGRID) [PMID 31501420]; YBX1 (BioGRID) [PMID 22939629]; YBX3 (BioGRID) [PMID 35831314]; YEATS4 (IntAct) [PMID 24463511]; YWHAB (IntAct) [PMID 15324660]; YWHAG (IntAct/HPRD) [PMID 15324660]; YWHAQ (BioGRID) [PMID 15161933, 20618440]; YWHAZ (IntAct) [PMID 15161933, 20618440]; YY1 (IntAct/BioGRID) [PMID 18026119]; ZBTB2 (DIP) [PMID 27281218]; ZBTB7A (BioGRID) [PMID 26446488]; ZC3H7A (BioGRID) [PMID 30995489]; ZDHHC5 (IntAct) [PMID 31402609]; ZEB1 (BioGRID) [PMID 34462429]; ZIC2 (IntAct) [PMID 18097573]; ZNF598 (BioGRID) [PMID 28685749]; ZNF746 (BioGRID) [PMID 25315684]; ZNF840P (IntAct/BioGRID) [PMID 30021884].
PRKDC interacts with ZNHIT1 (IntAct) [PMID 24463511]; ZRANB1 (BioGRID) [PMID 35944360].
PRKDC is in a complex with ADAR (CORUM) [PMID 15723802]; BCAS2 (CORUM) [PMID 11101529]; BZW1 (CORUM) [PMID 11101529]; CDC5L (CORUM) [PMID 11101529]; CWC15 (CORUM) [PMID 11101529]; DCLRE1C (CORUM) [PMID 11955432, 16857680]; DHX9 (CORUM) [PMID 15723802]; DTNBP1 (CORUM) [PMID 19142223]; DYNC1H1 (CORUM) [PMID 11101529]; EIF2S1 (CORUM) [PMID 9442054]; EIF2S2 (CORUM) [PMID 9442054]; EIF2S3 (CORUM) [PMID 9442054]; GCN1 (CORUM) [PMID 11101529]; HDLBP (CORUM) [PMID 15723802]; HEXIM1 (CORUM) [PMID 28712728]; HSPA8 (CORUM) [PMID 11101529]; ILF2 (CORUM) [PMID 9442054, 11101529]; ILF3 (CORUM) [PMID 9442054]; MATR3 (CORUM) [PMID 28712728]; MDC1 (CORUM) [PMID 15377652]; NCOA6 (CORUM) [PMID 12519782]; NONO (CORUM) [PMID 28712728]; PARP1 (CORUM) [PMID 12519782]; PLRG1 (CORUM) [PMID 11101529]; PPM1D (CORUM) [PMID 11101529].
PRKDC is in a complex with PPP1CA (CORUM) [PMID 11101529]; PRPF19 (CORUM) [PMID 11101529]; PSPC1 (CORUM) [PMID 28712728]; RBM14 (CORUM) [PMID 28712728]; RBMX (CORUM) [PMID 11101529]; SCAF8 (CORUM) [PMID 11101529]; SF3B1 (CORUM) [PMID 11101529]; SF3B2 (CORUM) [PMID 11101529]; SF3B4 (CORUM) [PMID 11101529]; SFI1 (CORUM) [PMID 11101529]; SFPQ (CORUM) [PMID 11101529, 28712728]; SNRPA (CORUM) [PMID 11101529]; SNRPA1 (CORUM) [PMID 11101529]; SNRPD1 (CORUM) [PMID 11101529]; SNRPD2 (CORUM) [PMID 11101529]; SNRPD3 (CORUM) [PMID 11101529]; SRRM1 (CORUM) [PMID 11101529]; SRSF1 (CORUM) [PMID 11101529]; SRSF2 (CORUM) [PMID 11101529]; TCF4 (CORUM) [PMID 11101529]; TOP2A (CORUM) [PMID 11101529]; XRCC5 (CORUM) [PMID 1465419, 8422676, 8486698, 9442054, 12519782, 15377652 and 4 more]; XRCC6 (CORUM) [PMID 1465419, 8422676, 8486698, 9442054, 12519782, 15377652 and 4 more].